avpr2
Homo sapiens, Harmonizome dataset GeneRIF Biological Term Annotations

arginine vasopressin receptor 2. This gene encodes the vasopressin receptor, type 2, also known as the V2 receptor, which belongs to the seven-transmembrane-domain G protein-coupled receptor (GPCR) superfamily, and couples to Gs thus stimulating adenylate cyclase. The subfamily that includes the V2 receptor, the V1a and V1b vasopressin receptors, the oxytocin receptor, and isotocin and mesotocin receptors in non-mammals, is well conserved, though several members signal via other G proteins. All bind similar cyclic nonapeptide hormones. The V2 receptor is expressed in the kidney tubule, predominantly in the distal convoluted tubule and collecting ducts, where its primary property is to respond to the pituitary hormone arginine vasopressin (AVP) by stimulating mechanisms that concentrate the urine and maintain water homeostasis in the organism. When the function of this gene is lost, the disease Nephrogenic Diabetes Insipidus (NDI) results. The V2 receptor is also expressed outside the kidney although its tissue localization is uncertain. When these 'extrarenal receptors' are stimulated by infusion of a V2 selective agonist (dDAVP), a variety of clotting factors are released into the bloodstream. The physiologic importance of this property is not known - its absence does not appear to be detrimental in NDI patients. The gene expression has also been described in fetal lung tissue and lung cancer associated with alternative splicing. [provided by RefSeq, Jul 2008] (NCBI Entrez Gene Database, 554)

Set type: biological term
Association: gene-biological term associations from literature-supported statements describing functions of genes
Measurement: association by literature curation

Genes (3):
- AQP2 (aquaporin 2)
- ARHGAP4 (Rho GTPase activating protein 4)
- AVPR2 (arginine vasopressin receptor 2)
